# retrograde transport, plasma membrane to Golgi

Organism: Gallus gallus
Source: Gene Ontology annotations
Aspect: biological process
Evidence codes: IEA electronic annotation

The directed movement of substances from the plasma membrane back to the trans-Golgi network, mediated by vesicles.

Genes annotated directly (2):
- RAB43 (RAB43, member RAS oncogene family): involved in, IEA
- USP6NL (USP6 N-terminal like): involved in, IEA

Identifier: GO:0035526
Parent terms: is a vesicle-mediated transport
